CC2D1A (coiled-coil and C2 domain containing 1A)
Homo sapiens, ChIP-Atlas target genes

Method: ChIP-seq peaks within 1 kb of the transcription start site, averaged over public experiments; at most 1,000 genes are listed

Genes ranked by mean peak score (1000):
ZSCAN30, EXD1, CHP1, H4C3, H4C12, H4C11, H4C8, H2BC4, H2AC6, ZYX, FAM131B, ENOSF1, TPRKB, SERPINI1, PDCD10, H4C4, GIPC1, NDUFB7, MCCC2, H4C9, DHCR24, H4C15, H4C14, TRIP4, DDA1,
ART5, IMP4, VMA22, TMEM160, DDX5, GFOD2, STX3, SPATA1, GNG5, ETFDH, C4orf46, PNKD, AAMP, CTDSP1, H4C5, H4C2, SLC39A8, MED15, ACTL6B, TEC, EMC9, ATG10, WNK1, ULBP2, UQCC5,
ZNRF2, TRIP12, FBXO36, C21orf58, HMGB2, NUCB1, KCTD9, CDCA2, RNF216, MOB1B, RPUSD1, CHTF18, VPS26A, TMEM191B, SP5, SNRPD2, QPCTL, WRAP53, CNOT3, GMPPB, RBMXL1, KYAT3, SKA2, PRR11, ASAH2B,
CSTF1, AURKA, ARMC1, PRR14, CENPF, UBE2T, RPS16, TXNIP, MPND, STIL, MAN2A2, SEC22B, BMS1, C2CD2L, STPG1, NIPAL3, KATNA1, TMEM102, ATR, RIC8B, TIMM17A, ASCC2, ECT2, ALAD, TCERG1,
NBN, ATL2, ELL2, CIC, SPATA24, TMEM256, STARD4, SANBR, OS9, MARCHF2, HES1, NFE2, RMDN2, PTPDC1, IL1R1, KBTBD8, C14orf119, ACIN1, MTFR2, SCOC, TTC6, FOXA1, RNF103-CHMP3, RMND5A, PSMB7,
TMEM64, RUNX1T1, SSX2IP, PIP5KL1, CSPP1, C2orf69, TESC, STT3A, CTU1, ZNF57, UBE4A, CDC20, TMEM191C, MRPS33, UBE2S, PEMT, CALM2, PAXBP1, NUF2, HIP1, PHF19, SPRYD7, GYPB, CYB5B, SGO2,
TENT4A, TMBIM6, VILL, VTA1, NMBR, HNRNPA2B1, CBX3, YJU2, MED4, NIP7, COG8, TARBP2, EVI5, BCAR3, FAM162A, MIX23, DDX56, ARL4A, CTR9, TOP2A, NCOA7, COL1A1, BUB1, NUTM1, NOP10,
SLC26A4, NAPRT, PRAME, RPS27A, CLHC1, KAT7, GTPBP3, ANO8, PTMS, AP3M2, SLFN14, PPOX, METTL8, GYPE, DCAF17, SCAND3, DCAKD, KDM3A, SRGAP2, RUMY1, GLB1L2, OR1F1, ZSCAN12, SECISBP2L, ZSCAN31,
FKBP8, MAD2L2, BTNL10P, GSK3B, PPM1B, METTL13, OIP5, NUSAP1, SPRING1, RNFT2, POU6F1, SLC27A1, ARL6IP1, WDR89, NUP214, SRGAP2C, RUMY2, MTERF1, H2AX, CMTR2, PLK1, BNIP3L, WNK4, ZNF165, THUMPD1,
RACGAP1, KDM3B, ZNF391, HYLS1, CCNA2, SDE2, USP15, IST1, CNEP1R1, HMGCS1, SLC35B1, PPIG, MMP15, CKAP2L, RPL5, NCAM2, VCF2, SPECC1, HDAC6, ERMAP, DARS2, CENPL, JMJD1C, OGG1, RUMY3,
SPOCD1, DVL3, ASPM, TICRR, TXNDC12, SMC4, IFT80, BTF3L4, NRBF2, LUC7L2, FMC1-LUC7L2, FMC1, CRABP2, AHCY, CUL3, YBX1, TOLLIP, SMN2, SMN1, KIF15, KIAA1143, NDC80, METTL4, SFPQ, ATAD2,
ST6GAL1, RIPOR3, ERF, CDKN3, ZNF138, DDIT4, SNRPE, HOXC5, PRR36, PNPO, AHCYL1, PAFAH2, HMGCR, RBM48, PEX1, CENPC, CRADD, MTRES1, SLC35E2A, NGDN, PIP4P1, GFM1, KIAA1586, TRIM6-TRIM34, TRIM6,
ZNF451, MAPKAPK3, CISH, DENND4A, ZSCAN25, TBC1D5, TRIM59, DNAJB2, CDK1, CCNG2, KLHL20, RPA2, TMPO, TMCC2, ARID4A, BMAL1, ZAR1L, SMIM12, RPS14, INCENP, BRCA2, SLC39A10, BABAM1, AARS2, CKAP5,
NDUFAF6, NADK2, SACK1A, AP1G1, CENPE, H3-3B, GYPA, CHAC1, SNIP1, SIRT5, IPO11, DCLRE1B, AP4B1, MIS18BP1, GORASP2, SEPTIN11, CHCHD2, ALKBH3, MRPS30, TTC5, MAPK14, CLPTM1, MED23, CASS4, RBM42,
SPG11, SSBP1, PDK3, SMG8, STAM2, HNRNPUL1, ZBED11, COX7A2, RPS7, ATG101, COMMD5, NT5DC2, TCP11L2, CNTRL, HIBCH, ITGB3BP, EFCAB7, SPSB3, DDAH2, CASP3, MVK, KDM4A, ZNF221, ALG10, FDXACB1,
CFAP68, SESN3, TNFRSF21, STAT6, IGF2BP3, NCAPG, TNPO3, LY6G5C, G2E3, BLVRB, ACBD4, POC5, CENPA, TSFM, SAMD4A, CFAP36, POLR2J3, MYLIP, POLM, NUDT9, ZHX1-C8orf76, ZHX1, DDX18, ZNF594, VARS1,
TOP3B, TCTN3, NUP155, GBA1, CIT, UBALD2, PRR5, KPNA2, MZT1, CACYBP, BORA, TGIF1, SACK1D, MSRB1, MEN1, TRUB2, MTMR9, COQ4, CCNB1, NRDC, TRAPPC9, GET1, NAF1, H2BC15, H2AC15,
RPLP0, PYROXD1, POT1, DEF6, POLR3A, ZRANB2, UMAD1, TAP2, DHX8, OARD1, NFYA, LYST, RBM15, PGBD4, HINT3, GART, EMC7, KMT2B, SPC25, SRGAP2B, RUMY4, RECQL, GOLT1B, FABP6, SAE1,
EPHB3, WASF2, CMIP, TIPARP, SLC25A37, PXMP4, DENND2C, CSNK1G3, GPR137, TMBIM1, CEP120, CCNB2, ANKRD36B, ZNF582, ZMYM1, THEM6, DMAP1, PPARD, ATP5MC1, EIF3F, PAK1IP1, C6orf52, CNOT1, C3orf86P, PPIP5K2,
GIN1, SGO1, CUL7, ZCCHC24, RHEB, KIF14, ATP5MC2, TSSC4, LYL1, SYCP2L, EIF4E, SSR3, SCN9A, SPATS2, COQ10B, JPT1, SLC12A9, RBM45, PDE12, TRAPPC6A, COPS4, BLOC1S3, ZNF280A, HERC1, TNFSF9,
NES, S100Z, TPR, ODR4, PPWD1, CENPK, MDC1, UFD1, CDC45, NDUFS3, KBTBD4, ANXA6, PRPF18, PCMT1, MTRF1L, GP1BB, CSTF2T, EIF5A2, EIF4A2, SPIDR, TCAF2, ELP3, TTK, CTCFL, TAS1R1,
NOL9, LSM8, AKAP12, MSANTD4, GPRC5B, ELOVL5, ACSM3, CRKL, MRPL38, RBBP5, RBM17, ZNF280C, TLCD1, PIAS1, MTR, ANKRD54, SLC60A2, GTF2H2C, RAPGEF6, GTF2H2C_2, CT45A7, CT45A6, CT45A5, ZNF561, LTV1,
WEE1, CENPW, CCDC124, MLH1, EPM2AIP1, NPFFR2, IFT140, CRAMP1, TOR2A, OR52A1, SLC25A32, RAC2, DCAF13, TRAPPC3, STK38L, USP1, STAT2, YWHAH-AS1, SUN2, SLC25A1, SF3B5, RINT1, TTC32, VPS29, TIPE2,
RAD9B, PNPT1, RNF43, RGS9BP, OTUD6B, CIMIP5, ANKRD27, RPSA2, ATP6V0A2, CWC25, MLF2, ERICH6, CDAN1, VEGFA, HIF1AN, SNRPC, PAXX, TSEN34, MBOAT7, DMXL1, AGBL3, EID2B, RHBDD1, NOM1, UBE2L3,
FAM43A, ZNF7, CHEK1, LSM2, NME1-NME2, NME1, HMBS, RPL26L1, PARPBP, NUP37, FBXO8, CEP44, RPF1, ATXN7L2, RABEP2, REXO5, PRRC2A, ERI2, DENR, MCTS1, MAP3K7, SPMIP8, RNF224, GOLPH3L, SDF2L1,
SEPTIN7, RFX1, CDIPT, FNTA, CDK12, WRN, NPAS4, WDPCP, MDH1, PSMD5, ZBTB40, UTP3, PPDPF, CCDC71L, WDR70, KRR1, CDC37, ZKSCAN3, PDCL, KMT5A, ZNF92, SMG7, PIF1, DDX46, FES,
BRD7, SS18L2, SEC62, SEC22C, CSDE1, COQ3, TMEM260, TBC1D12, GALK2, NR2C1, API5, PIK3R3, MARCHF7, SRSF10, ISL2, CCNC, H3C7, H2BC9, CFAP43, LRIG2, CBLL1, SULT6B1, DOLPP1, CEBPZOS, ZNF714,
POTEE, CCDC59, ATP5MC3, ATF6, BRIP1, VPS37C, TNPO2, NME4, MTIF2, FBXO34, ABR, SRRT, MECOM, FAM133B, DUXB, NUP42, LAPTM5, HSD17B14, KAT5, H2AZ2, CITED4, BAGE4, BAGE3, BAGE, ZNF583,
RHOT1, MIA3, ZGRF1, LARP7, FKBP4, EIF4G2, UBLCP1, TMEM168, MAT2A, INTS7, DTL, NFAM1, NDUFA2, IK, RAMAC, KLK8, INTS4, HJURP, BIRC6, PLAC1, PAGR1, OSCAR, NDUFA3, HEMGN, CDC23,
HSD17B12, CT45A10, TNK2, MST1, HSP90B1, CREM, SRFBP1, SLC7A11, GTF2H4, CCNI, TFR2, RNF40, PRICKLE4, FRS3, CFAP119, ATRN, GATAD1, TPX2, CA1, ADGRG1, UNC13D, MMUT, KIFAP3, ING3, CENPQ,
LAS1L, ZBTB45, UBASH3A, H2BC13, H2AC13, DCTN4, ERAP1, CHMP7, CCAR2, TBX19, PSMD14, TOR1AIP1, GRTP1, UROD, TRIM24, SPATC1L, HLA-E, TAL1, PPM1J, PPIL2, GTF2H2, ZNF300, WASL, PPIL4, EIF2AK3,
ATG16L1, ERCC6L2, ASB6, MTHFR, CADM2, ZNF408, POLR3B, IL33R, CPNE5, ARHGAP1, LZTFL1, HAX1, ZNF212, TMEM18, CDK19, PRPF38B, DBF4B, CEP295, POGLUT3, CT45A9, CT45A8, CT45A2, HIKESHI, RPS3A, NICN1,
LOC102725023, KIR2DS2, KIR2DL3, KIR2DL2, KIR2DL1, SAYSD1, RAP2B, RAC3, DUSP23, BAG6, SLC25A45, SKIC2, NELFE, WASHC5, NSMCE2, H3C12, FAM220A, SF3A3, PDAP1, BUD31, ATP5F1B, PRMT3, PMPCB, ZNF268, RIF1,
PRPF40A, CPQ, ARL6IP6, REX1BD, MYO7A, GTPBP10, DLX2, TOR1A, EPHB6, DEPDC1, BUB1B, ARHGAP11A-SCG5, ARHGAP11A, THAP7, RRM2, KIF20A, BRD8, WDR82, PTK6, GABPB2, DACT3, TPM4, GAGE2C, GAGE2B, GAGE2A,
ANKRD36, ZNF253, RPS20, PLEKHG2, FUBP1, FH, DNAJB4, ZSCAN9, ECE1, TNPO1, CD33, ARTN, SPEG, SMYD3, SHBG, SAT2, CCDC116, GPSM2, ZNF107, SNRPD1, NCAPD2, MRPL51, NUCKS1, ZCCHC14, SRSF3,
NDUFB3, HYCC2, CEP164, C1orf74, RUVBL1, EEFSEC, RABL3, GTF2E1, ACYP2, TFB1M, RAC1, PSRC1, EFNB1, CAT, TBCCD1, DNAJB11, PCDH1, FAM13A, ZDHHC12, TMCO1, KIFC1, ANP32E, ZNF501, TMEM242, SLC25A53,
CYRIB, TP53I3, SP7, NFKBIL1, DLGAP5, ATP6V1G2, AQR, NOP16, HIGD2A, FAM135A, ERCC1, DHRS4, XXYLT1, CCDC171, ADAR, UNKL, TIMM9, THADA, TGM2, NLRP10, MMADHC, KIAA0586, EPC2, DDOST, SNX10,
RBM4B, PABPN1, BCAS2, ATG5, NUP35, H3C2, CDC25C, XPO5, POLR2J2, POLH, MRPL27, IVNS1ABP, EME1, COX7A2L, SMAP2, PRC1, METAP1, CAMTA1, ABT1, NUP205, AKAP11, G3BP1, CFAP20, B4GALT3, CYREN,
HUS1, COASY, UCHL5, RO60, RBIS, RFC3, PEX3, MRPS18B, CEP85L, ADAT2, RPL26, RFX7, MCM10, MAPRE1, LOC389831, INTS2, GPHRA, ZNF100, YIF1A, VPS33A, TMEM116, PCBD2, LZTR1, ERP29, ZNG1E,
ZNG1C, PSMD9, PRKD2, PNMT, NFYC, HPD, FMO4, TTC14, SUPV3L1, PPP1R3F, CHFR, CDC5L, HSD3B7, CENPN, CATSPERZ, RRP15, GNAI2, CCR7, KIF18B, TESK1, SETDB2, RAB3IL1, CNPY3, CCNT1, CAB39L
